microRNA set: PUF60
Species: Homo sapiens
Database: miEAA, NPInter precursor

microRNAs (2):
- hsa-mir-148b
- hsa-mir-148a
